# regulation of muscle cell apoptotic process

Organism: Mus musculus
Source: Gene Ontology annotations
Aspect: biological process
Evidence codes: IMP mutant phenotype

Any process that modulates the rate or frequency of muscle cell apoptotic process, a form of programmed cell death induced by external or internal signals that trigger the activity of proteolytic caspases whose actions dismantle a muscle cell and result in its death.

Genes annotated directly (1):
- Dicer1 (dicer 1, ribonuclease type III): acts upstream of or within, IMP PMID:22358842

Further genes annotated to more specific terms (119):
Nupr1, Trip10, Hand2, Hspb6, Adcy10, Pax8, Bag3, Acot1, Mdk, Nkx2-5, Pde1a, Dipk2a, Smad4, Camk2a, Mapk7, Bnip3, Rapgef3, Atp5if1, Sfrp2, Alox12, Hey2, Nol3, Erbb4, Lypd3, E2f3,
Slc7a5, Sirt1, Mapk8, Ltk, Cav1, Camk2d, Ambra1, Gata6, Atg7, Nrg1, Edn1, Cdkn2a, Sod2, Dnmt1, Nfe2l2, Agt, Grk2, Pcmt1, Trp53, Pparg, Apoh, Pten, Mff, Lrp6, Foxo1,
Gch1, Tlr2, Cxcr2, Adcyap1, Bag1, Stub1, Slc25a4, Hmgcr, Map2k5, Casp12, Adrb2, Atf4, Sirt5, Rgl2, Cflar, Ilk, Jak2, Gpr35, Hspa8, Mrtfa, Ghrh, Tigar, Map3k5, Hmox1, Hsp90aa1,
Ptk2b, Il12a, Pik3r1, Hsf1, Il12b, Mfn2, Ppp1r10, Pdpk1, Fndc1, Gsk3b, Zc3h12a, Agtr1a, Capn1, Esr1, Arrb2, Sirt4, Pou4f2, Ifng, Igf1, Pdcd4, Lifr, Zfas1, Capn2, Igf1r, Igfbp3,
Eif5a, Rbm10, Gata4, Cftr, Stk4, Grp, Adrb1, Tbx1, Bcl2, Atp2a2, Notch1, Myocd, Trem1, Ptpn1, Npm1, Fbxo32, Gria4, Rbpj, Qki

Identifier: GO:0010660
Parent terms: is a regulation of apoptotic process
Regulates: regulates muscle cell apoptotic process
Child terms with annotated genes: negative regulation of muscle cell apoptotic process (74); positive regulation of muscle cell apoptotic process (48); regulation of striated muscle cell apoptotic process (74); regulation of smooth muscle cell apoptotic process (36)
